Organism: Drosophila melanogaster
Source: FlyBase gene groups

Members (38):
Tsp2A, CG30160, Tsp29Fb, Tsp42Ei, Tsp97E, Tsp96F, Tsp42Ek, Tsp42Ee, Tsp42Er, Tsp42Ea, Tsp42Ef, TM4SF, Tsp42Eg, Tsp47F, Tsp42Ed, Tsp42Eh, Tsp42Eq, Tsp42En, Tsp86D, Tsp42A, Tsp42Ec, Tsp33B, CG31600, Tsp26A, Tsp68C,
Tsp42Eb, Tsp5D, Tsp66E, Tsp29Fa, Tsp66A, Tsp42Ej, Tsp3A, Tsp42El, Tsp39D, Tsp74F, Tsp42Ep, lbm, Tsp42Eo

Gene group: Tetraspanins (TSP)
Identifier: FBgg0000532
